Organism: Homo sapiens
Source: Harmonizome dataset CCLE Cell Line Proteomics
Set type: cell line
Association: gene-cell line associations by differential expression of genes across cell lines
Measurement: protein expression by mass spectrometry

Genes (315):
ABCB10, PJA1, NECTIN2, RPP14, HCFC2, POLR3B, PDCD10, CSNK2A2, MT1L, THOC5, SCFD2, QPCTL, LARP1B, DEGS1, TRIP12, RXRG, CD33, ABLIM2, IFIH1, CYSTM1, CPT1A, NEDD4L, SYNE1, COX18, EXOC3L4,
NIPSNAP1, ACLY, EBAG9, SLC25A13, ST3GAL4, DOCK6, NDUFC1, NECTIN1, CSF1, SCO1, DDX49, FEN1, NEB, ATP9A, ZBED3, DAGLB, SGCE, APOH, COPA, DDIT3, RGS14, RALGAPA2, ADAMTS1, DOCK10, TRAK2,
MAGEC2, ZMPSTE24, NIPSNAP3A, EPHB4, MIA2, ATE1, SLC29A1, RPL31, ZMYND11, ODR4, SLC3A2, FREM2, IPO5, INTS2, CRK, FOXO1, PSMA1, FAT1, DHX40, PAXBP1, BRCA1, ZMYM2, HCLS1, DDX51, ERGIC1,
POU3F3, ZBTB7B, ZC3H14, RRBP1, IMMT, PDLIM1, PDE4DIP, ELOB, GLDC, VPS50, TRMT13, TRMT6, SLC44A1, HMOX1, PDE1C, NISCH, WDR70, CSNK1G3, PANK4, ZC3H7B, PGK2, INPP1, NEK4, NCAPD3, NFYA,
TGM2, USE1, NAPG, ARL15, WDR87, SDE2, ARPC3, SHROOM2, SIN3B, DNAJA1, NPLOC4, FASTKD5, GTF2F2, MLLT1, FAM89B, ITIH2, ATP5MJ, ZSWIM9, TNNI3K, FUT8, PNMA5, ITIH4, UCHL5, TRIM36, ICA1,
AP4B1, MCM3AP, SDC1, CRYBG2, CDH11, PAK4, CDCP1, ADARB1, DNAJC2, YIPF4, DLG1, CTDSP1, VAT1L, TAF1, TBCEL, ALDH3A2, SPTBN4, RAD23A, HBG1, AGR2, SDR16C5, AP5B1, NOP10, CLN3, WDR44,
RTRAF, SLAIN2, ADAM17, ARVCF, KIFC1, UTP20, WNT5A, COPS6, ARHGAP12, CPLX1, POLA2, DNAJB11, TARS1, NCOR2, SEPSECS, CKAP5, ARV1, DENND3, TMED2, PLEKHA1, CCDC150, KIAA1671, COG8, SLC27A2, ANKRD10,
CLU, PEX11B, RPL4, ZBTB48, CHD7, SREBF2, ZFX, DESI1, GOLGA1, PHKA1, MBLAC2, PMEL, GPN1, WASHC2C, CPE, CEND1, TUT7, WIPF2, SENP3, MPZL2, DDX28, GCC2, SLC12A7, ABCC4, RAPGEF2,
TOR2A, CD38, KCTD10, STAT2, SMC5, COXFA4L3, ATP2A2, POLE4, CXCR4, RPS17, BARD1, PTGES, GEMIN4, MAVS, MTOR, ANAPC1, PPAT, SRSF3, TLE3, CRIM1, ARMCX1, RANBP17, FADS3, RBM12, MED12,
E4F1, CLTA, PRMT3, OSBPL8, PI4KAP2, DDRGK1, RAB43, NKRF, TRIP10, ISG20L2, PHYKPL, AIFM2, AGRN, DDX42, RCOR2, POLR1B, IRAK1, GDPGP1, CHD1L, GATA2, CARHSP1, SETDB2, TCL1A, PCBP2, TM7SF2,
GCDH, ATPAF1, PPP1R14C, PPAN, NIPBL, TATDN3, RPL35, SENP1, PPRC1, UTP15, PFDN5, CCDC8, SMARCAD1, H4C1, NOL10, SMPD3, RAD50, DIDO1, LYPLA2, MED10, DGKZ, STAG1, NKTR, ATM, MESD,
GOLPH3L, SGSH, CAPZA2, PNN, UBR1, APEX2, POLG, AGO4, DHRS13, PSMD11, AUP1, CBR1, DHX35, ATP5PO, SEM1, PDCD5, SEPTIN9, UTP25, TNIP2, MTFP1, ATP5F1B, TSR3, SURF4, RSAD1, MTRF1,
TMED9, KMT2A, ECHS1, LPCAT1, TMEM131L, SAR1B, KNOP1, AFAP1L2, NAT14, HSDL2, NDUFS8, DPP7, LLPH, ATP6AP2, EGFR

Gene set: OVCAR8_OVARY
High-Grade Serous Ovarian Cancer cell line (Cancer Cell Line Encyclopedia)
Link: https://depmap.org/portal/cell_line/OVCAR8_OVARY
